Flavopiridol hydrochloride
Homo sapiens, DSigDB

Evidence: PubChem bioassay activity

Targets (9):
- AR (androgen receptor): Potency 0.1059 uM; AR Potency (uM) 0.114358 uM
- CYP19A1 (cytochrome P450 family 19 subfamily A member 1): Potency 0.2113 uM
- ESR1 (estrogen receptor 1): Ratio Potency (uM) 0.221476 uM; Potency 0.7562 uM; ER Potency (uM) 1.33332 uM; Potency 1.6785 uM
- NR1H4 (nuclear receptor subfamily 1 group H member 4)
- NR3C1 (nuclear receptor subfamily 3 group C member 1): Potency 0.674 uM
- PPARD (peroxisome proliferator activated receptor delta)
- PPARG (peroxisome proliferator activated receptor gamma)
- TDP1 (tyrosyl-DNA phosphodiesterase 1): Potency 0.0282 uM; Potency 0.0944 uM
- VDR (vitamin D receptor)
